hydrogen peroxide metabolic process (GO:0042743)
Caenorhabditis elegans, WormEnrichr library Coexpression Predicted GO Biological Process 2018

Set type: genes predicted for the term from their co-expression with genes already linked to it

Genes (200):
abf-2, abhd-3.1, acaa-2, acdh-10, acdh-7, acl-12, acox-1.1, acox-1.6, acox-3, arx-5, asg-2, asm-2, asp-1, asp-3, asp-5, asp-6, B0395.3, C17C3.1, C18B2.4, C25G4.2, C26B9.5, C38H2.2, C55A6.7, cat-4, cdf-2,
cdr-2, ciao-1, clec-61, clp-4, cnc-2, cnc-4, col-42, coq-3, cpr-3, cpt-2, cpz-2, cth-1, cth-2, ctl-1, ctl-2, ctsa-1.2, cup-16, cyc-2.1, cyn-3, cyp-33C7, cyp-34A5, cyp-34A9, cysl-2, D2021.4, D2030.2,
daf-22, dao-3, ddp-1, decr-1.1, dhs-28, did-2, dif-1, ech-4, ech-7, ech-8, etfa-1, ets-9, F09E5.3, F25E2.3, F35C8.5, F40A3.3, F43C11.7, F56F10.1, F58F12.1, fat-2, fat-5, fat-6, fitm-2, ftn-1, ftn-2,
fum-1, gba-1, gcp-2.1, gcs-1, glc-1, gob-1, got-1.2, gpd-2, gpd-3, gpdh-2, gst-1, gst-10, gst-4, gst-42, gstk-1, hacl-1, har-1, hizr-1, hpd-1, ilys-2, ilys-3, K05B2.4, K07E3.4, kat-1, kgb-2,
lgmn-1, lipl-5, lonp-2, mai-2, maoc-1, mdh-1, mecr-2, mev-1, mpk-2, mrpl-55, msi-1, mtl-1, mtl-2, mul-1, mxl-2, nape-1, natc-2, ndab-1, ndua-7, nduf-6, nduv-2, nex-1, nhr-69, nhr-8, nhr-80,
nlp-27, nlp-31, nlp-40, oaz-1, osm-11, pbo-4, pgk-1, pnc-1, pqm-1, prx-11, prx-13, prx-6, pvf-1, pyp-1, R09F10.1, R11F4.1, R12E2.13, rhi-1, romo-1, rpl-10L, rpl-14, rpl-15, rpl-31, rpl-35, rpl-36,
rpl-38, rpl-9, rps-10, rps-14, rps-16, rps-3, rps-5, rps-9, sbp-1, sdhd-1, sek-4, sgk-1, sid-2, skr-3, sod-1, sod-3, spp-1, spp-2, sra-14, swt-1, tac-1, tatn-1, thn-1, thn-2, timm-23,
tli-1, tmem-135, tpi-1, ttm-2, twk-33, twk-42, ubc-8, ubq-2, umps-1, vglu-3, vha-1, W04C9.2, Y105C5A.24, Y18D10A.23, Y32F6A.5, Y38F2AR.12, Y51A2D.13, Y51B9A.9, Y54G2A.18, Y87G2A.2, zip-3, zipt-2.1, zipt-2.2, ZK550.6, znf-593
